Organism: Homo sapiens
Source: Enrichr library Rare Diseases AutoRIF ARCHS4 Predictions
Set type: genes associated with a disease
Resource: https://amp.pharm.mssm.edu/geneshot/

Genes (200):
ABCD1 ACP2 ACP5 ACSL1 ADGRE2 ADORA2A AMPD3 AP5B1 ARAP1 ARHGAP31 ARHGEF10L ARHGEF11 ARHGEF2 BCL3 C1QA C1QC C2 C3AR1 C5AR1 CAPG CCR1 CCR5 CCRL2 CD14 CD163
CD274 CD4 CD68 CEBPB CH507-9B2.1 CHMP4B CHST15 CLCN7 CMKLR1 CREG1 CSF1R CTSA CTSB CTSD CTSH CTSL CTSZ CXCL16 CXCL3 CYBB CYP27A1 DHX58 DRAM1 EHBP1L1 EHD1
ELF4 ELL EMILIN2 ENG EPOP FCER1G FCGRT FERMT3 FLVCR2 FOLR2 FOSL2 FTL FURIN GAA GAK GM2A GNAI2 GNS GPR84 GRAMD1A GRINA GRN HCK HELZ2 HEXB
ICAM1 IER3 IFI30 IFNGR2 IGF2R IL10RA IL13RA1 IL1B IL1RN IL27 IRAK2 IRF5 ISY1-RAB43 ITGAX KHNYN LACTB LAMP1 LAP3 LAPTM5 LGALS9 LGMN LHFPL2 LILRB1 LILRB2 LILRB3
LILRB4 LILRB5 LITAF LYN MAN2B1 MAP2K3 MAPKAPK2 METRNL MGAT1 MMP19 MMP9 MOB3C MSC MYO9B NCF2 NFKB1 NFKB2 NFKBIE NINJ1 NIPAL4 NOD2 NPC2 NPL NR1H3 NUCB1
OGFR OSCAR PFKFB3 PIK3AP1 PIK3R5 PILRA PIM3 PLAUR PLEKHM2 PLEKHO1 PLEKHO2 PLXND1 PNPLA6 PPP1R18 PRKCD PSAP PTPN1 RAB20 RAB35 RAB5C RAB7B RAPGEF1 RELB RIPK1 RNASE1
RNF19B RXRA SBNO2 SDF4 SIGLEC1 SIGLEC9 SIRPA SLAMF7 SLC15A3 SLC2A6 SLC43A2 SLCO2B1 SOCS3 SOD2 SPHK1 SPI1 SPSB1 SQOR SRC STAB1 STK40 STX11 TBC1D2B TCIRG1 TICAM1
TLN1 TLR2 TMBIM1 TMEM127 TNFAIP2 TNFRSF14 TNFRSF1A TNFRSF1B TNIP1 TNS3 TOM1 TPCN1 TPP1 TRAF1 TRIM25 TRIP10 TYMP TYROBP UNC93B1 USP12 VASP VSIG4 WDR81 ZC3H12A ZNF710

Gene list: Protein R deficiency
